negative regulation of clathrin coat assembly
Mus musculus, Gene Ontology annotations

Any process that stops, prevents or reduces the frequency, rate or extent of clathrin coat assembly.

Identifier: GO:1905444
Synonyms: down regulation of clathrin cage assembly; down regulation of clathrin coat assembly; down-regulation of clathrin cage assembly; down-regulation of clathrin coat assembly; downregulation of clathrin cage assembly; downregulation of clathrin coat assembly
Parent terms: is a negative regulation of protein-containing complex assembly; is a regulation of clathrin coat assembly
Regulates: negatively regulates clathrin coat assembly
Aspect: biological process
Evidence codes: ISO sequence orthology

Genes annotated directly (1):
- Syt11 (synaptotagmin XI): involved in, ISO
